# non-membrane spanning protein tyrosine kinase activity

Organism: Arabidopsis thaliana
Source: Gene Ontology annotations
Aspect: molecular function
Evidence codes: IEA electronic annotation

Catalysis of the reaction: ATP + protein L-tyrosine = ADP + protein L-tyrosine phosphate by a non-membrane spanning protein.

Genes annotated directly (3):
- WEE1 (WEE1-like kinase): enables, IEA
- AT3G15890 (Protein kinase superfamily protein): enables, IEA
- CSK (chloroplast sensor kinase): enables, IEA

Identifier: GO:0004715
Parent terms: is a protein tyrosine kinase activity
